ventral premammillary nucleus (migrated)
Mus musculus (genes given as human orthologs), Harmonizome dataset Allen Brain Atlas Adult Mouse Brain Tissue Gene Expression Profiles

Set type: tissue
Association: gene-tissue associations by differential expression of gene across tissues
Measurement: gene expression by in situ hybridization

High expression (1326):
GPR35, TCEA2, LIN28B, IAH1, RPS23, HOXD10, PDILT, FAM32A, PRPSAP2, PLK4, RNF128, TIMP2, ZHX2, CCDC138, CD1D, RCAN1, FUBP3, MAIP1, HOOK3, MAJIN, LARS2, RHOF, PCDHGC4, PCSK1N, RNF24,
TM9SF4, KERA, CST7, RAD51B, SCRG1, USF1, SIGLECL1, MBD6, SYNPO2L, JPT1, MACROH2A1, ADCK5, UCK2, ARMC8, AARSD1, SGSM1, DNA2, CPA5, CYP1A1, ATAT1, UBP1, AURKAIP1, SENP6, TRIM56, MORF4L2,
PCTP, TEX28, STX3, HDGF, SPEM2, CACUL1, URI1, RPL12, PRRC2C, SOD1, RECQL5, MAPKAPK5, AR, SOX11, AFF4, OBI1, E2F3, ATF3, EFNA5, MORN4, GPR156, CFAP58, RPS6KB2, RPS19, FOXJ3,
PSMG2, TOP3A, SEZ6L, SHISA2, SIX3, SYT5, AQP3, SURF4, HSPB7, TRIR, ZNF250, DLX1, ADGRV1, CHORDC1, PNLIP, CHD2, COX7A2L, ACER3, DOCK7, SESN3, COL4A3, PRSS50, ASB4, SLIT2, MLC1,
CD180, CUL7, MSRB2, ECHDC1, SFPQ, SPATA4, USP16, RFX1, RNF135, RABL2A, RER1, ZDBF2, ZNF410, RAB23, CFAP68, PIK3C2G, MKNK1, NCOA5, CCDC15, EGF, TP53BP1, NXPH1, TOX4, LEPR, AIMP2,
GNAS, TMEM208, CHRNA2, NOP56, ANAPC4, AKAP3, RPL30, ARHGEF17, TUT1, DERL2, DNAH1, CDKN2C, GLYR1, SLC5A3, NIT2, POLD2, EPGN, LRRN4CL, MAFK, SLC2A4, RPS16, LINGO4, WDR6, TBC1D10C, MCFD2,
SLC6A6, NYAP1, SECTM1, MARCO, BSX, PLAC1, PAPOLA, JAG2, MAGEL2, NXPH3, F8, SDF4, TMEM97, CRTC3, TNXB, COL6A2, KLHL10, SLX9, GPR174, MOSMO, PCDHGA12, MYO1E, CRYBG2, ACSS1, IL1RAPL1,
CYP4F22, EP300, TXNDC11, DDX5, DONSON, AGRP, GHRHR, FBP1, FBXL13, PLA2G6, LRTM1, SETD5, ATP6V1C1, SLC5A11, PRG3, RPS6, OSTC, IL6R, DCAF13, RBL1, GRIP1, ALPK3, SLC15A2, ZFAND3, RBM11,
LANCL1, RERE, RASSF6, SGCZ, CANX, RP1L1, DCBLD1, SSR4, TMEM165, TNRC6A, P3H1, DRC1, C2orf68, SRCAP, SPTSSA, ARR3, MORN1, SSBP4, CRIP3, SMARCA1, GPX3, SPACA4, CAPNS1, CENPO, RNF38,
CXCL17, NIPAL4, RYR3, CITED1, NUP98, MTF1, PNMA2, BUB3, TMPRSS11D, LRRC45, N4BP2L2, GUCD1, RNPS1, RNF139, SFT2D2, RNF170, DNAAF2, MTERF3, NAA80, SLPI, FAM199X, BAZ2B, HMGB4, RNASE1, RMDN2,
MYL6B, DNAJC24, TTC24, FBXL5, CERS5, REG3G, RANGAP1, PJA1, SAV1, HDC, CALR3, ETS2, HADH, HSP90B1, LZTFL1, KDM4B, RAB24, NPFF, TAGLN2, ARHGAP36, MAGEE2, CSMD3, RFX7, FZD8, CCDC8,
RPS2, CHST7, ZCCHC12, NAGS, GPRASP3, MRPL24, CPSF4, ZFP82, CD5L, LGALS12, LSM14A, RPL35, STAT5B, FCER1G, MKRN1, TMEM160, FBXO8, KRT17, MED27, MTX1, ADGRL2, GABRQ, WASHC1, WIF1, PMPCA,
PCNX4, PRPH2, CARTPT, FRAT1, CLCC1, PHTF2, ABHD16A, TIGD3, MMAA, RUFY2, EPB41L2, C14orf180, RIPK3, GPC2, NALF1, EPHB4, TIMCC, TMC6, MAEL, GLO1, RALGAPB, TMEM53, PTPRO, DNASE2, OAZ1,
SNCAIP, SLC35A1, LRRC10, TTC4, ZNF426, PLCD1, SYCE1, CD86, TRHDE, ACP2, DPM3, UTP14C, ABCA13, SLC39A7, PLXNC1, MPZL2, MAP3K8, GTF2I, TRIM28, FZD5, NPDC1, PPM1M, RUNDC1, PTAFR, NUP155,
RAX, CANT1, GPR85, SLC7A7, AMFR, PSMD1, DCP1B, CPSF3, DAPL1, RPL8, MYOZ1, C11orf91, SYTL4, CNN1, CIRBP, STRA8, SRP14, BMP15, HES7, SMIM14, OPTC, SGSM2, TIPIN, SLC26A8, POMC,
TARS1, TMED3, PDLIM7, LOC102723899, DEGS2, MARCHF9, TATDN2, SFXN1, MEOX2, EARS2, CRYZ, GRIN2D, RPL4, SFSWAP, ZNF580, UBE2D3, SDC2, CYP26A1, RFC4, RNASE9, FNDC7, GRTP1, IL24, CD36, TP53RK,
DMWD, CD200, MIOX, ZBP1, FAM178B, FGF3, ISYNA1, ATP2C2, CD3E, EVX1, SST, VMA22, CD2AP, RALGPS2, CDH2, TGFBR1, SMAD5, WNT8A, ABHD14B, CORO1C, SCG2, RNF138, KIF24, CD96, RSPH4A,
ITLN1, RSU1, KCNV2, ACOX1, SBNO1, PFDN5, RPL37A, ITFG1, KAT8, MTX2, DHX34, MANSC1, EBPL, PELO, ALCAM, ARPC1B, ACCS, PRNP, TIFAB, KIF17, OBSCN, CCN4, PACRGL, EPPIN, PRR5,
MCTP1, LIN9, PHF13, RNF40, ALKBH3, SLC5A12, MYBPC2, BTG3, GLMP, LRCH1, KIAA1328, HEATR1, POPDC1, OPN1LW, EXOSC10, CCDC77, CFAP418, EPCIP, SIGIRR, EGFLAM, MOGAT1, KISS1, LDB1, MTARC1, DCAF11,
AADAC, DCDC1, MTRF1L, SARDH, VCPKMT, PCDHGC3, ZEB1, RUFY4, LRRC40, IL20RB, EBI3, MSN, VIL1, FRG1, PANX3, PPP1R16A, SDC4, TOR1A, GZMK, GRXCR2, DHFR, GPX6, DUSP19, FOXM1, NPY1R,
C3orf52, GUCY2C, SEC31B, LMAN2L, TAAR5, SELL, HDAC11, MTSS2, ZSWIM5, RWDD2A, CFD, CDC25C, LONRF3, WDR55, ALDH2, TDRD7, RNASE13, CDCA2, PLAGL1, TOR1B, ENO4, BAG2, PSMB4, FLT1, XPC,
RIOK1, MOB3A, GPC4, MAPK3, ARL10, P4HTM, CNPY4, RBM4, ISM1, ADCYAP1, CTNS, PEX11G, HSD17B10, CELSR3, DCAF10, CHRDL1, RRAS2, GNB2, ARHGAP24, USP21, MAPK8IP3, CCNB1, CENPF, PILRA, PCBD1,
RAD51AP1, GPRC6A, IFT52, ISL1, FXYD1, TFAP2D, DPH6, CEACAM20, SOX12, SNU13, PNMA3, KIF18A, GDPD2, DAXX, EMC3, RBM14, THAP1, CROCC, SSR1, CETN3, CBY3, USE1, MTHFD2L, ENTREP1, CFAP410,
ATF7, CCDC6, TBXAS1, CDC73, NUDT16, SLC25A34, YTHDF2, NIPSNAP3A, TXN2, OR1D2, RPS6KA6, ILK, NPY2R, PLSCR1, RAPSN, PIK3IP1, SNAP47, MTMR10, KTI12, FABP3, APOBEC3B, IKBKB, TNFRSF11B, C10orf62, EIF4A3,
BAIAP2L1, ARSA, IGF2R, SGPP1, NLRP5, CASTOR1, UNC5D, GFRA3, DNASE1, CRP, GALNS, RASGRP3, CINP, GJB2, SLA2, RPS11, AGBL5, TSR3, LTC4S, ATG10, GBA2, PRMT6, ZMYM3, CDK20, MRGPRE,
STARD7, TRIM63, GARNL3, KCNE3, ST8SIA3, MEIOC, DDX6, IL18BP, ZNF267, HSP90AB1, PCSK1, GC, GET4, MRGPRG, OSGEP, CD4, SLAMF1, PGM1, RPP40, CALCR, CMPK1, CCNB2, SCN7A, TEX22, P3H4,
PXK, PER3, ZNF43, INTS8, CDK5RAP1, CASS4, BCL3, GPR171, ATG16L2, GRAP2, GRHL1, FAM149B1, F3, STMND1, TLE2, ZCWPW1, ARL6, MMP15, TMEM176B, DNAJC16, HOXA10, TMEM14C, GIN1, NAGA, TMEM209,
IFT74, EDEM1, MAPKBP1, MYCBP2, NHLH1, NEU4, TAPBPL, GTF2A1L, GALNT11, ABCC12, SMG5, XIRP1, IGFBPL1, PSMG3, ZFAND2B, HOXB6, NYNRIN, SPRY1, METTL18, ERG, TMEM168, GASK1A, S100A6, TOP3B, ZNF664,
CD63, NUF2, FBLN1, UVSSA, AFM, ZNF551, FKBP6, SMTN, PSMB5, SRBD1, PGR, PARP9, NR4A2, C12orf56, POFUT2, TUB, MIER2, TEX9, ITGB5, NGFR, ITM2C, IFIT1B, HTR3B, IL4, HMGN1,
MTM1, CCNC, ENKUR, LMBR1L, ZNRD2, WDR35, NLE1, FXR2, G6PC1, CCL24, NUP43, ABCC9, B3GNT7, ADTRP, ACMSD, RALBP1, KIAA0753, MC3R, NIPAL1, C1orf198, RTL4, SLC35E4, CAAP1, C9orf40, SCARA5,
SEC61G, ANXA9, EFCAB7, P2RY6, AGPAT5, CLEC12A, TTLL9, ANKRD10, CHMP2A, PACC1, GRN, NUB1, ZNF362, TJAP1, LRRC43, EVL, SLC31A1, KICS2, CPA4, GOLPH3L, GSTM4, FAM114A2, GNAT2, WBP1, BARHL2,
ART5, RTL3, MORN3, MYCBPAP, FGFR3, PLXDC2, RPS10, NUP210, MTG2, PIK3CG, IL13RA1, L2HGDH, DRAM1, MAOB, FXYD7, CD3G, ITIH3, CCDC71L, TOLLIP, ESRP2, UFSP1, COL19A1, PLAAT1, RNF152, EML6,
DMTN, SEPHS2, PM20D1, UBASH3A, SSR2, DNM2, KCNH8, FAM53A, SFXN2, PES1, SMARCAD1, ADISSP, COL25A1, CIAO1, MARS1, GNG2, FAM76B, RPL19, FTH1, MIA, H2BC10, CPA1, STK11IP, SEMA4A, SMC5,
TAC1, TRAFD1, PDC, PIEZO2, GSX1, RPS28, SLC17A2, CHD4, EIF3M, ALDH18A1, UBL4B, TSLIG3A, RHBDF1, CUZD1, CCNH, RPL21, BORCS7, BRD1, CHAF1A, FGG, HIP1R, MINDY4, SDS, C1orf35, TOR1AIP1,
SYNGR3, VPS72, LAS1L, KCNE4, FOXB1, DND1, HEMGN, TCEAL7, SCNN1G, BLK, PNN, FCRLA, PIK3R4, ERH, TNPO3, CRLF2, EID2B, LRRC66, MEX3D, NMRK1, ZC2HC1B, PPP4C, IQUB, LOX, INTS3,
ENTPD6, FLNA, FANCB, P2RY1, TFE3, SPAG11B, KRT14, OTP, MYL12B, CLRN3, RSPH3, UBE2A, ASPM, CMSS1, NOTO, TIMM50, MAP2K1, STMN4, ASF1B, CDK18, CCDC106, IFT81, UQCRQ, ENKD1, CHAD,
NSMCE1, PIWIL4, TMEM67, TEX44, RAB27A, GAS2L1, RCSD1, FASTKD4, PARP8, NCSTN, FSCN2, CHPT1, ARF6, ERP29, GBP7, SLC46A1, HES1, BICRA, TBC1D10A, PARP12, CEP95, GABRB1, SLC7A1, BDKRB1, PTS,
CELF4, OR4C3, ACER1, RCL1, SLC5A2, GAST, CFAP52, SRSF2, FBXO25, EPB41L5, ADAMTS2, NOL11, ZSWIM3, SLC7A5, CAMSAP1, SETX, ZC3H12D, IL17RB, AOX1, IL17RC, CYB561D2, MED10, GALM, HRH3, BIRC5,
NUDCD2, HUWE1, METTL21C, HSPA2, FBXO32, KATNA1, HFM1, PELI1, GPR4, CDK7, TMUB1, ECE2, CHID1, GLS, ERMAP, UBE2O, TKT, FGF23, SMC1B, PPIL6, TAC3, ACOXL, TUBG2, IDO1, RNF121,
POU2AF1, POLQ, MTMR6, CBX5, SLC18A2, LRP6, MAST2, HYPK, CBX2, TMEM106C, ARPC1A, MOGAT2, FBXW5, VWA3A, KDM2A, DAPK2, PARD6B, GPR22, BTN1A1, WDR77, MATK, FIBP, NENF, TSPAN3, BEX1,
MGAT1, ALPG, TOP1MT, INTS9, PPOX, ADAMTS8, AATF, FBXL4, MPO, EMP3, TMEM175, TMEM218, KLHL36, CA3, TERF1, ARL9, POLR1D, AXL, GLIS2, IL38, CPSF7, IGF2BP1, GLOD5, BCL2L10, P2RY14,
TMEM171, PDIK1L, PLA2G2C, ACTR2, IPO9, GTF2H3, CSNK1E, MINDY1, ZFYVE19, IRGQ, NR2E3, EPYC, SPON2, DLX3, BRD8, SLC3A1, FBXO17, RUSC1, GRB10, UTF1, SRSF3, PIGL, LILRA5, IP6K2, MTIF2,
METTL21A, KREMEN1, S100G, ZNF2, COMMD3-BMI1, DPYSL5, LMTK3, CCNE2, ZBTB20, KCNA5, PARD3B, SLC49A4, PDSS1, PTDSS2, SDCBP, USP1, PLEKHF2, GFRA2, ST7, MATR3, TMIE, CERS3, SLC1A4, TSN, ANXA13,
GNB3, SBF2, C22orf23, CFAP300, CD79A, NUP58, RAMP2, KLK3, COL5A3, APPBP2, CD81, IKZF1, FAM217A, MMS19, SIX1, TAT, METAP1D, CALCRL, MYG1, YJU2, HLA-DQA1, DNHD1, ISX, EXOSC5, ANKS6,
VKORC1, ADI1, DCAF7, GNG4, TEFM, BRCA1, MRPL43, GET1, SEMA4G, NR5A1, TCTN2, TRIM27, ENTPD1, SLC6A11, EIF4E3, RPL6, KCNK13, RPL5, SPZ1, TOM1, CDC14A, CALB1, LDB2, DYRK1B, DEDD,
GALNT15, CHGA, STAT3, POSTN, FECH, NPR2, NCAM1, TMEM201, BRWD1, AKR1B10, PSAPL1, B3GNT8, TADA3, CYP21A2, AUP1, CLDN22, CPE, KCNK10, DUOXA1, UCP2, PPEF2, HGD, SLC25A32, RPS20, RPL15,
AMY2B, CYBB, DPEP1, FSHR, SRD5A1, ALDH9A1, MCRIP2, HYAL1, DYRK1A, PSKH1, DNAJB12, FMO1, ESR1, SH3PXD2B, CIB1, TTC8, WNT5A, MATN1, GALC, DBNL, KLF4, DENND10, CAPN9, TMEM38B, SERPINA12,
ERO1A, ZG16, TNFAIP6, OSBPL2, PCDH17, RCC1, RESP18, PSMA6, MMP3, PLCB3, UBR4, AGBL2, NKTR, SLC24A1, UGT1A3, RAB34, CA8, ACADVL, AAMP, PAFAH2, HNRNPF, ENG, PKIG, AMT, TMC8,
TMEM9B, RWDD2B, C19orf47, KATNBL1, PKN2, MRGPRD, NOP16, JUNB, GSTA3, CHFR, F10, C11orf24, LRRC2, RPS27L, MARCKSL1, TTC29, VILL, CXCR1, ETNK1, FEZF1, CISD2, ADAMTS1, CLPX, GCK, NIPAL2,
BCAN, KANSL3, NUPR1, CREB3L3, MCUB, HHIPL1, MUC13, IFNLR1, SUV39H2, ARHGDIG, CHST9, CMC2, UHRF1, COG3, AMIGO2, CRIPTO, ME2, RNF151, ADH7, RPS21, RPL37, TMEM229A, CLN3, CXCR2, MAN1B1,
FERMT2, MID1, PXYLP1, COPA, ZNF91, UPK1B, EIF2B2, ULK3, EMC4, SET, STARD3NL, LYZL1, FANK1, RNPC3, MAPRE3, LRRC58, UGT2B28, PRKAG2, FAH, MYOM3, IRX3, GRHPR, IDO2, B3GALNT1, GPS1,
CD80, LYPD3, MXD4, C5orf63, MATN4, SORCS1, COL5A2, ARHGAP9, MTMR4, INTS4, RPN1, ADCY6, AMDHD2, CCL2, SCAMP4, PHF3, ZNF35, TREX1, XBP1, CCDC122, TEX11, SLC17A9, GSK3B, OR6S1, NR1I2,
MTCL3, WNT7B, SLC25A35, TSPAN12, GRIK1, GSDMA, MGARP, ART4, KCNN3, IRF8, RCN2, VWCE, SMC6, PARVG, SLC35F6, SSH3, RPS25, JUND, RLBP1, NLRP3, DCPH1, ISG20, ELF2, ASB1, TM9SF1,
CTXN2

Low expression (293):
MYO6, SCRN3, ADCK2, MPHOSPH9, PIGB, TAS1R3, STAR, CTNNA2, HEY2, PPIG, PEDS1, PLS1, CHD9, FBRSL1, CYTH3, GADD45GIP1, SYNDIG1L, ITSN2, AOC2, AIFM1, RMC1, KLHDC1, ANKRD33B, TBC1D30, STARD3,
ITGBL1, UGGT1, SPRY3, ING1, TRIM65, CITED2, OXR1, IL13, GSTK1, MAP7, TRPA1, CIP2A, IGFBP2, MYRIP, ERO1B, KLRG1, DPY19L1, HOMER3, GNAL, PEX10, GUCY1A2, GOLGA1, TTC33, NDUFB6, RNF122,
PATJ, STAT2, CFAP45, FABP2, CCL13, TC2N, HCFC1R1, TMEM26, CIT, RETREG3, EZH2, HPS3, FAM131B, UVRAG, PRX, HAAO, SPARCL1, NEUROD4, KLF13, CCDC87, STMN2, SCFD1, CLDN17, TMEM151A, AKT3,
KCNC3, NPLOC4, HEPACAM2, TMEM151B, ACTA2, TTLL11, NLRP4, TPPP2, C14orf93, GDF10, PIP4K2C, PRSS35, STAM, NEK9, NRIP3, LRP8, HERC3, COG4, NGRN, PDZD7, CLGN, POLRMT, FRS2, CLDN18, ATP2B1,
ANGPTL6, BLM, MAPKAPK2, HMX2, SPATA6, FCER1A, TBC1D5, PGBD5, MECR, SCTR, DDIT4, THEM4, RASGRP4, GLRX, RASSF3, PPIB, FLVCR2, TAX1BP3, RALGAPA1, PGP, FAR2, RNF220, NUDT19, NOCT, TALDO1,
IFI16, PPM1H, OGDHL, NEB, COPZ2, ACAD11, LIN52, ZNF710, SPA17, ABCF1, PAK1, TIMM44, FBXO34, CNNM2, RASA3, ZSWIM7, NEK1, USP31, LETM1, AHCYL1, CHRNG, FGFR2, RELCH, GORASP2, ACBD3,
MRPL3, WDR7, MRS2, VIRMA, TMTC2, YKT6, MICALL1, PSMB3, TMEM170A, NACC2, KLRD1, RTP1, PIGQ, INSYN1, PSTPIP1, SLC25A53, PPM1B, ADGRG1, TREML2, FDXACB1, TMEM256, UGT1A6, MRPL58, POLE4, PRSS27,
LTB, SRPK2, STEAP2, NEO1, MINDY3, TRAPPC3, CCT3, HAGH, TRAPPC14, ZFP90, NKIRAS1, HS6ST1, CAPZB, PPHLN1, PSPC1, UGCG, RAPGEF1, UFM1, ARL14EP, OPA1, CLTC, ANXA6, UBN1, CD28, OCA2,
ADAM23, NUP85, TAOK1, ENPP6, HPGDS, PPDPF, CTR9, INSIG2, MGAT5B, NCOA1, KMT5A, LARS1, PKIB, SLC45A1, ILRUN, GPATCH1, CNIH4, ZNF688, GSPT1, EHD1, SLC6A17, C5AR2, ST3GAL6, PIN1, KHDRBS1,
METTL1, YRDC, FSAF1, LAMC3, TIGAR, ADSS2, PSTK, TSPAN5, GADD45A, ZMAT4, MPLKIP, ATP2B2, CCNT2, CLEC4D, RIPOR1, PWWP2A, JPH1, LYSMD1, SIAE, STAP1, KIAA1217, HEXIM1, ANKMY1, RNASE6, ELAVL3,
CBLB, RAD51C, LHPP, TRIM37, CXXC5, BOLA1, CBL, BACC1, BCKDHB, BRAF, PLAU, NOD2, HSPBAP1, ANAPC11, SCN8A, CDK11A, PPM1E, CCNT1, RYR1, IGF1R, PTPN4, RP2, GDAP2, CCT5, THOC7,
COQ9, OSTF1, HAUS5, RMI1, NEK6, PSMC1, ASPRV1, CDHR1, APOL2, ANXA7, GCDH, VASN, GLRX3, ADAMTS4, TECPR2, MUC5B, GEMIN8, PURB
